Organism: Homo sapiens
Source: Harmonizome dataset CCLE Cell Line Gene Expression Profiles
Set type: cell line
Association: gene-cell line associations by differential expression of gene across cell lines
Measurement: gene expression by microarray

High expression (224):
PPME1 DIO2 WHR1 RIC8A NELFE ZNF649 TSSC4 AQP11 CSE1L HCG18 ZNF350 BAD PRPS1L1 PICSAR GATB VPS53 ZNF205 CSNK2B DDX27 CLPB OXTR PSG2 PDRG1 C6orf47 PSG9
MAPRE1 LOC100506530 SYT15 GTF2H4 KRTAP4-8 ASXL1 TMEM234 ERCC2 COMMD7 TCP11L1 NOL7 LOC100506446 SLC12A3 MBOAT7 ACTRT3 FAM110D GMPPB AP2M1 DHX16 LOC100268168 FSCN2 TFE3 GABRA3 IGLV3-25 TCF19
XPO6 PINK1 DIAPH3 RPP40 NSAP11 CFAP184 RGS7BP TRAF2 CCDC85B ANAPC15 DPM2 NRK PSG1 HRAS OR8G1 NTMT1 LAMTOR1 POC1A PLK1 TRAV12-1 PGBD1 SLC6A5 TCEAL3 CYB561D2 HOXD4
PHKG2 PRXL2C TTLL9 DYNLRB1 YWHAH-AS1 URM1 RASSF7 MRPL17 OR2H2 POLR2L PTPN1 UBTD1 SPEM2 NEXN-AS1 SLIT2 SKIC2 PLEKHA7 NPY4R USHBP1 TAF10 FXYD4 DXO TRIM39 GALNTL5 PSMD13
NSDHL RANGAP1 FITM2 IQCF2 BRMS1 EEF1E1 KRT33B TEX101 TIAM2 LENG1 SSTR1 PTGES2 HEMK1 PRPS1 GFER RNF4 FARS2 RNF114 NPPB ZNF614 HOXD-AS2 OSER1 PPP2R1A REXO4 TBC1D13
C9 TREX1 TSGA10IP PWP1 TSEN34 PGP PSG11 INCENP LMOD3 PSMD2 TEX13B GPN2 PCLO LINC00294 TMEM223 TRMT61A NLRP10 MRPS18B GUCY2F PTDSS2 SLC22A14 PIGU CARS2 AKIP1 HMOX2
SLC7A13 EHMT2 TUBB CCHCR1 MGARP LBX1 TERB2 DNAJB13 CRYAA MXD4 NRG1 SERPINB8 FN3KRP PACSIN3 CCDC86 LINC00051 CRYGD EIF6 NAA10 CCBE1 RRM1 CEACAM4 LINC00320 ZNF615 LINC01565
C4BPB UBXN11 PSMB7 KRT85 NCOA6 SPMIP2 TFPT CFAP65 LSM2 ELP6 AKAP4 MOCS3 TEX38 GNAO1-AS1 CDK5RAP1 FLOT1 CYP20A1 CCNH PSG5 WDR73 MS4A6E PXMP4 SPATA2 TLE4 RRP8
KCND1 FAM47B NPHS1 DCD EHD1 DCLK3 ZNF32-AS3 C11ORF48 CAP2 PSMC3 FAM181A-AS1 TLL1 BTN2A1 TAS2R7 EDN1 SHARPIN ZNF880 ANKRD13A DNAJA1 TSR3 CDCA3 IGHV4-31 ZNF347 TMEM40

Low expression (143):
- GGA1 (golgi associated, gamma adaptin ear containing, ARF binding protein 1)
- PAPOLG (poly(A) polymerase gamma)
- CCT8L2 (chaperonin containing TCP1 subunit 8 like 2)
- CFAP53 (cilia and flagella associated protein 53)
- PLCD4 (phospholipase C delta 4)
- GABRR1 (gamma-aminobutyric acid type A receptor subunit rho1)
- CYLC2 (cylicin 2)
- CYP2C18 (cytochrome P450 family 2 subfamily C member 18)
- IL24 (interleukin 24)
- CROCCP3 (CROCC pseudogene 3)
- NAV2-AS4 (NAV2 antisense RNA 4)
- ZNF471 (zinc finger protein 471)
- SEMA3G (semaphorin 3G)
- COMT (catechol-O-methyltransferase)
- PCMTD2 (protein-L-isoaspartate (D-aspartate) O-methyltransferase domain containing 2)
- FBXO11 (F-box protein 11)
- DERL1 (derlin 1)
- BIRC6 (baculoviral IAP repeat containing 6)
- CD80 (CD80 molecule)
- TMCC1 (transmembrane and coiled-coil domain family 1)
- G6PC2 (glucose-6-phosphatase catalytic subunit 2)
- ZNF749 (zinc finger protein 749)
- SOSTDC1 (sclerostin domain containing 1)
- MBIP (MAP3K12 binding inhibitory protein 1)
- INHBC (inhibin subunit beta C)
- NUP210P1 (nucleoporin 210 pseudogene 1)
- NPIPB15 (nuclear pore complex interacting protein family member B15)
- SULT1C4 (sulfotransferase family 1C member 4)
- LOC100506272
- ZNF182 (zinc finger protein 182)
- LOC100505835
- ATP13A2 (ATPase cation transporting 13A2)
- FAM194C (family with sequence similarity 194 member C)
- THBS3 (thrombospondin 3)
- ABCB5 (ATP binding cassette subfamily B member 5)
- LINC00410 (long independently transcribed non-coding RNA 410)
- PPP1CB (protein phosphatase 1 catalytic subunit beta)
- ZBTB44 (zinc finger and BTB domain containing 44)
- SIRPB2 (signal regulatory protein beta 2)
- BOD1L2 (biorientation of chromosomes in cell division 1 like 2)
- YIPF4 (Yip1 domain family member 4)
- LYZ (lysozyme)
- PTEN (phosphatase and tensin homolog)
- UPK1A (uroplakin 1A)
- ARHGAP25 (Rho GTPase activating protein 25)
- GABPA (GA binding protein transcription factor subunit alpha)
- OAT (ornithine aminotransferase)
- PUM2 (pumilio RNA binding family member 2)
- GIGYF2 (GRB10 interacting GYF protein 2)
- SLC17A4 (solute carrier family 17 member 4)
- ZNF805 (zinc finger protein 805)
- KCNA1 (potassium voltage-gated channel subfamily A member 1)
- EDEM3 (ER degradation enhancing alpha-mannosidase like protein 3)
- TNKS2 (tankyrase 2)
- ENTPD4 (ectonucleoside triphosphate diphosphohydrolase 4)
- PPDPFL (pancreatic progenitor cell differentiation and proliferation factor like)
- APOH (apolipoprotein H)
- SARAF (store-operated calcium entry associated regulatory factor)
- CCDC13 (coiled-coil domain containing 13)
- LINC00574 (long independently transcribed non-coding RNA 574)
- LOC100506498
- LOC100379224
- ENPEP (glutamyl aminopeptidase)
- UBN2 (ubinuclein 2)
- SRP9 (signal recognition particle 9)
- SMARCA5 (SNF2 related chromatin remodeling ATPase 5)
- RSBN1 (round spermatid basic protein 1)
- DUSP28 (dual specificity phosphatase 28)
- QRFPR (pyroglutamylated RFamide peptide receptor)
- ZBTB21 (zinc finger and BTB domain containing 21)
- DSC1 (desmocollin 1)
- PEX13 (peroxisomal biogenesis factor 13)
- ALOX12B (arachidonate 12-lipoxygenase, 12R type)
- IREB2 (iron responsive element binding protein 2)
- SNHG5 (small nucleolar RNA host gene 5)
- DYRK4 (dual specificity tyrosine phosphorylation regulated kinase 4)
- FAM167B (family with sequence similarity 167 member B)
- CA7 (carbonic anhydrase 7)
- FAM184B (family with sequence similarity 184 member B)
- MARF1 (meiosis regulator and mRNA stability factor 1)
- HS3ST2 (heparan sulfate-glucosamine 3-sulfotransferase 2)
- LONRF1 (LON peptidase N-terminal domain and ring finger 1)
- PDIK1L (PDLIM1 interacting kinase 1 like)
- CCDC62 (coiled-coil domain containing 62)
- NF2 (NF2, moesin-ezrin-radixin like (MERLIN) tumor suppressor)
- ATL2 (atlastin GTPase 2)
- BTAF1 (B-TFIID TATA-box binding protein associated factor 1)
- ZNF776 (zinc finger protein 776)
- LINC01148 (long independently transcribed non-coding RNA 1148)
- HYOU1 (hypoxia up-regulated 1)
- CLCN3 (Cl-/H+ antiporter 3)
- TAPT1 (transmembrane anterior posterior transformation 1)
- CASD1 (CAS1 domain sialic acid O acetyltransferase 1)
- DOC2A (double C2 domain alpha)
- DLGAP2 (DLG associated protein 2)
- TRPM5 (transient receptor potential cation channel subfamily M member 5)
- CASQ1 (calsequestrin 1)
- ADH1C (alcohol dehydrogenase 1C (class I), gamma polypeptide)
- KREMEN1 (kringle containing transmembrane protein 1)
- DHX57 (DExH-box helicase 57)
- SAMD13 (sterile alpha motif domain containing 13)
- CCDC160 (coiled-coil domain containing 160)
- C1orf74 (chromosome 1 open reading frame 74)
- TDRD10 (tudor domain containing 10)
- PEX1 (peroxisomal biogenesis factor 1)
- SLC5A7 (solute carrier family 5 member 7)
- CATSPERB (catsper channel auxiliary subunit beta)
- TCL1A (TCL1 family AKT coactivator A)
- C1D (C1D nuclear receptor corepressor)
- ATXN3L (ataxin 3 like)
- PVRIG (PVR related immunoglobulin domain containing)
- SLC16A4 (solute carrier family 16 member 4)
- TRUB1 (TruB pseudouridine synthase family member 1)
- MYSM1 (Myb like, SWIRM and MPN domains 1)
- RC3H1 (ring finger and CCCH-type domains 1)
- HRG (histidine rich glycoprotein)
- LDB2 (LIM domain binding 2)
- IGSF1 (immunoglobulin superfamily member 1)
- MLNR (motilin receptor)
- SWT1 (SWT1 RNA endoribonuclease homolog)
- PRODH (proline dehydrogenase 1)
- PELI1 (pellino E3 ubiquitin protein ligase 1)
- ATP6AP1L (ATPase H+ transporting accessory protein 1 like (pseudogene))
- TRAV8-1 (T cell receptor alpha variable 8-1)
- VSIG10L (V-set and immunoglobulin domain containing 10 like)
- CUL3 (cullin 3)
- OARD1 (O-acyl-ADP-ribose deacylase 1)
- LOC90834
- POU2AF3 (POU class 2 homeobox associating factor 3)
- OPRPN (opiorphin prepropeptide)
- LOC100128239
- TUBB4A (tubulin beta 4A class IVa)
- ROBO2 (roundabout guidance receptor 2)
- PRX (periaxin)
- AP1AR (adaptor related protein complex 1 associated regulatory protein)
- LOC100507534
- ZNF280B (zinc finger protein 280B)
- TSPEAR-AS2 (TSPEAR antisense RNA 2)
- NPR1 (natriuretic peptide receptor 1)
- METTL25B (methyltransferase like 25B)
- ATAD1 (ATPase family AAA domain containing 1)
- KRT2 (keratin 2)
- PLEKHS1 (pleckstrin homology domain containing S1)

Set: J82
